Compound: NIFUROXAZIDE
Species: Homo sapiens
Database: DGIdb

Targets (6):
- MITF (melanocyte inducing transcription factor): DTC
- IDH1 (isocitrate dehydrogenase (NADP(+)) 1): DTC
- ALDH1A1 (aldehyde dehydrogenase 1 family member A1): DTC
- MAPT (microtubule associated protein tau): DTC
- NPSR1 (neuropeptide S receptor 1): DTC
- NFE2L2 (NFE2 like bZIP transcription factor 2): DTC
